MAFA (MAF bZIP transcription factor A)
Homo sapiens, ChEA3 tissue library, lymphatic

Content: genes co-expressed with the factor in samples of this tissue

Co-expressed genes (300):
IGHE, IER5, HSPA6, DNAJA4, IL31, HSPA7, HSPD1P18, ACTRT3, HSPA1A, HSPA1B, FBXL14, RP11-216L13.21, MTCYBP21, RP11-811I15.1, MEX3B, DNAJB1, C19orf84, TRH, HSPB1, CTD-2547E10.3, ALOXE3, TUBB2B, TCEAL5, MTND6P21, IGKV1D-22,
RGS12, IGLVVI-22-1, TAL2, FKBP4, BAG3, MTND5P1, CLDN23, OTUD1, ARC, GPR31, WNT3, LRRC14B, IGLV10-67, WASF5P, UCP1, ZFAND2A, KHDRBS2, IFNA2, RP11-119H12.4, BCRP4, RGS2, FGF4, SERPINH1, CBX3P4, MYCN,
BEND4, SEPTIN14P4, SKIC8, IGHV7-34-1, DKKL1, OR7E22P, WNT16, RP11-455B2.9, SNRPCP3, CFAP184, PRAMENP, RHOB, ZNF10, LY6K, LRRC3, CRYM, TUBA1A, NSG1, PPP1R15A, MRPL45P1, HSPD1, FAM81A, HNRNPU, HES5, EGR4,
NUDT11, FAM90A1, SUMO1P1, ZNF22, AP4B1, KCNA1, RP11-379K17.5, ZNF608, AF001550.9, KCNK9, CHORDC1, MT3, MSGN1, ZNF595, FAM53C, THAP9, IFNNP, RP1-89D4.1, BMS1, IGKV2D-23, ZFTA, PLEKHG4B, EIF4A3, CPEB2, ACBD3,
COL2A1, CHI3L2, GAL3ST3, JUN, ZNF436, DLX2, GABRQ, IGLVI-56, NPPC, IGLV11-55, SYCP2L, NSUN6, FBXL19, ZFYVE9P2, RP11-106M3.2, CDK2, IGKV2-23, KBTBD8, RP11-91K8.4, SMIM14, AMMECR1L, GFOD3P, SCAMP5, RP11-404F10.5, SKOR1,
RP11-157L3.9, HSP90AA1, ZSWIM9, CRAMP1, AC026954.6, RP11-723O4.3, IQSEC3, PLEKHA2, GOLGA2P10, ZNF232, HSPA14, RP11-78F17.3, DBIL5P, ZBED3, CELF6, LRRC37A6P, NPY, AC010980.2, EEF1DP8, EHMT2, CHRNA5, PPP1R9B, INTS3, LOC401913, RP4-800M22.1,
RP11-6L6.2, LRRIQ4, GAB4, ARMCX4, SOX11, ARMH1, R3HDM2, NREP, NAB2, MDC1, UBC, RP11-404K5.1, RP11-113K21.3, ARL4D, MAJIN, INTS12, RP11-727A23.8, HCG22, SALL2, RCC2, IFNB1, ATP2A1, LARP7, ANXA6, CICP16,
ZFP90, OR7E126P, WASHC2C, RPL7P50, NARS2, CSNK2A1, PRPF18, MDK, RP11-795F19.5, ZNF629, ATXN7L3, ZNF32, CXXC4, OR7E130P, STARD5, RP11-727A23.1, PSPC1, PTMA, MARCKSL1, CSPG4P10, GET1P1, NEURL4, SH3BP5, CHML, ST13,
KLC2, ERLEC1P1, AGAP10P, WASHC2A, GOLGA2P7, RP11-793I11.1, ZKSCAN2, RAB3A, CACYBP, KCTD11, MC5R, FBH1, ADAMTS7P4, MATN1, YBX2, CTD-2547E10.6, INCA1, CCDC121, PAGE2B, ADPRHL1, RP13-512J5.1, VANGL2, ZNF137P, AC092651.1, POM121L9P,
RP11-346J10.2, FAM27D1, RBM5, RP11-6B6.3, WEE2, FAM187A, FAM182B, H1-10, MLLT11, RPL7P42, ATG101, PDCL3P5, GLUD1P6, FUT4, EYA4, NCOR1P1, MTA1, CTNNBIP1, ZRANB1, CITED1, ZNF550, BMP8A, RP11-1223D19.2, ZNF705EP, PGBD4P3,
RFPL3S, CTC-281F24.5, RP11-843B15.1, RP11-248C1.3, NOP14, SVIL2P, RP11-322N21.2, BICD1, TEX21P, CHL1, GPN1, TRIM26BP, ODF2, RP11-453E17.3, RP11-368J21.4, LIAT1, TMEM102, BDNF, ZNF154, DHTKD1, RFX4, IL12A, ERICH6, TUBA1B, PSPC1P1,
RP11-12A20.4, AGAP4, RP11-359P18.7, TAF1, RP1-172N19.1, RP5-937E21.8, IRF2BP2, FOXK2, PRM2, WDR64, OFD1P6Y, PRICKLE1, PGAM2, RP11-113C12.4, SSUH2, OR2H2, DRC11L, OR7E47P, KCNE2, CARHSP1, DET1, DEFB109D, C14orf93, KCP, DASS-397D15.4
